JNJ-54119936
Homo sapiens, Probes & Drugs

Targets (9):
- TMEM97 (transmembrane protein 97): biochemical pActivity 6.21
- NR1H3 (nuclear receptor subfamily 1 group H member 3): biochemical pActivity 5.19
- PPARG (peroxisome proliferator activated receptor gamma): biochemical pActivity 5.27
- NR1H4 (nuclear receptor subfamily 1 group H member 4): biochemical pActivity 5.24
- PPARD (peroxisome proliferator activated receptor delta): biochemical pActivity 5.23
- NR1I3 (nuclear receptor subfamily 1 group I member 3): biochemical pActivity 5.08
- RORC (RAR related orphan receptor C): inverse agonist; biochemical pActivity 8.28; cellular pActivity 7.0
- SIGMAR1 (sigma receptor chaperone 1): biochemical pActivity 5.51
- ADRA2B (adrenoceptor alpha 2B): biochemical pActivity 5.04
